Organism: Mus musculus
Source: Alliance of Genome Resources curated wild-type expression
Aspect: anatomical structure

Genes expressed here (63):
- Cadm1 (cell adhesion molecule 1): (TS20, immunohistochemistry) PMID:15862624; (TS26, immunohistochemistry) PMID:15862624
- Tnfaip1 (tumor necrosis factor, alpha-induced protein 1 (endothelial)): (TS28, RT-PCR) PMID:24737445
- Synm (synemin, intermediate filament protein): (TS21, immunohistochemistry) PMID:16817202; (TS27, immunohistochemistry) PMID:16817202; 1 more
- Gap43 (growth associated protein 43): (TS22, immunohistochemistry) PMID:9671659; (TS26, immunohistochemistry) PMID:12895513; 1 more
- Plp1 (proteolipid protein (myelin) 1): (TS20, RNA in situ) PMID:7869079
- Uchl1 (ubiquitin carboxy-terminal hydrolase L1): (TS28, immunohistochemistry) PMID:30208315
- Syn3 (synapsin III): (TS23, immunohistochemistry) PMID:12895513; (TS26, immunohistochemistry) PMID:12895513
- Hspb3 (heat shock protein family B (small) member 3): (TS28, immunohistochemistry) PMID:27567740
- Kcna1 (potassium voltage-gated channel, shaker-related subfamily, member 1): (TS22, immunohistochemistry) PMID:9671659; (TS22, RNA in situ) PMID:9671659; 2 more
- Jup (junction plakoglobin): (TS28, immunohistochemistry) PMID:8821035
- Tuba4a (tubulin, alpha 4A): (TS19, immunohistochemistry) PMID:28555754
- Itga7 (integrin alpha 7): (TS28, immunohistochemistry) PMID:12843252
- Nefh (neurofilament, heavy polypeptide): (TS22, immunohistochemistry) PMID:30208315
- Lxn (latexin): (TS23, immunohistochemistry) PMID:19059214
- Cdh6 (cadherin 6): (TS21, RNA in situ) PMID:9675053
- Gsk3b (glycogen synthase kinase 3 beta): (TS22, immunohistochemistry) PMID:12065620
- Ngfr: (TS19, RNA in situ) PMID:8854889; (TS20, RNA in situ) PMID:8854889; 1 more
- Nid2 (nidogen 2): (TS28, immunohistochemistry) PMID:12243745
- Itgb4 (integrin beta 4): (TS26, RNA in situ) PMID:12843252; (TS27, immunohistochemistry) PMID:12843252
- Lgi4 (leucine-rich repeat LGI family, member 4): (TS27, knock-in reporter) PMID:21068328
- Gdnf (glial cell line derived neurotrophic factor): (TS23, RNA in situ) PMID:8854889; (TS21, RNA in situ) PMID:8854889
- Prph (peripherin): (TS28, immunohistochemistry) PMID:23649798
- Prx (periaxin): (TS22, immunohistochemistry) PMID:10671475
- Mbp (myelin basic protein): (TS27, immunohistochemistry) PMID:12843252
- Ctnna1 (catenin alpha 1): (TS23, immunohistochemistry) PMID:8174789; (TS28, immunohistochemistry) PMID:8821035
- Syp (synaptophysin): (TS22, immunohistochemistry) PMID:10398046; (TS26, immunohistochemistry) PMID:8653788; 2 more
- Tubb3 (tubulin, beta 3 class III): (TS23, immunohistochemistry) PMID:23665221; (TS27, immunohistochemistry) PMID:23665221
- Etv1 (ets variant 1): (TS26, knock-in reporter) PMID:16493690; (TS24, knock-in reporter) PMID:16493690
- Syn2 (synapsin II): (TS26, immunohistochemistry) PMID:12895513; (TS23, immunohistochemistry) PMID:12895513
- Thbs3 (thrombospondin 3): (TS22, immunohistochemistry) PMID:8288588; (TS22, RNA in situ) PMID:8288588; 2 more
- Postn (periostin, osteoblast specific factor): (TS19, RNA in situ) PMID:12799472; (TS20, immunohistochemistry) PMID:18040074; 1 more
- Col15a1 (collagen, type XV, alpha 1): (TS28, immunohistochemistry) PMID:11827796
- Sox10 (SRY (sex determining region Y)-box 10): (TS27, RNA in situ) PMID:20830809; (TS19, knock-in reporter) PMID:23608456
- Col28a1 (collagen, type XXVIII, alpha 1): (TS27, RNA in situ) PMID:20830809
- Itga2 (integrin alpha 2): (TS25, immunohistochemistry) PMID:12843252; (TS28, immunohistochemistry) PMID:12843252
- Dnm1 (dynamin 1): (TS28, immunohistochemistry) PMID:10398046
- Egr2 (early growth response 2): (TS23, immunohistochemistry) PMID:9671659
- Itga3 (integrin alpha 3): (TS25, immunohistochemistry) PMID:12843252; (TS28, immunohistochemistry) PMID:12843252
- Syn1 (synapsin I): (TS26, immunohistochemistry) PMID:12895513; (TS23, immunohistochemistry) PMID:12895513
- Ncam1 (neural cell adhesion molecule 1): (TS25, immunohistochemistry) PMID:18213589
- Lrrtm1 (leucine rich repeat transmembrane neuronal 1): (TS23, RNA in situ) PMID:21267068
- Bnc2 (basonuclin zinc finger protein 2): (TS27, knock-in reporter) PMID:26923665
- Ctnnb1 (catenin beta 1): (TS28, immunohistochemistry) PMID:8821035
- Cdh1 (cadherin 1): (TS28, immunohistochemistry) PMID:8821035
- Ms4a3 (membrane-spanning 4-domains, subfamily A, member 3): (TS23, immunohistochemistry) PMID:15704002; (TS21, immunohistochemistry) PMID:15704002
- Ptn (pleiotrophin): (TS22, immunohistochemistry) PMID:7867507
- Rtn4 (reticulon 4): (TS21, immunohistochemistry) PMID:20573699; (TS19, immunohistochemistry) PMID:20573699; 1 more
- Kras (Kras proto-oncogene, GTPase): (TS28, immunohistochemistry) PMID:9362444
- Sv2a (synaptic vesicle glycoprotein 2a): (TS26, immunohistochemistry) PMID:8653788
- Sost (sclerostin): (TS20, knock-in reporter) PMID:23994639
- Gpc1 (glypican 1): (TS21, immunohistochemistry) PMID:9438425
- Lhx1 (LIM homeobox protein 1): (TS21, knock-in reporter) PMID:10943837
- Lama2 (laminin, alpha 2): (TS28, immunohistochemistry) PMID:8719886
- Stx1b (syntaxin 1B): (TS26, immunohistochemistry) PMID:23818578
- Nefm (neurofilament, medium polypeptide): (TS19, immunohistochemistry) PMID:18691704; (TS22, immunohistochemistry) PMID:30208315; 3 more
- Marcks (myristoylated alanine rich protein kinase C substrate): (TS25, immunohistochemistry) PMID:12888215
- Nid1 (nidogen 1): (TS28, immunohistochemistry) PMID:12243745
- Sv2b (synaptic vesicle glycoprotein 2b): (TS26, immunohistochemistry) PMID:8653788
- Mtmr2 (myotubularin related protein 2): (TS28, RT-PCR) PMID:11867209
- Stx1a (syntaxin 1A (brain)): (TS26, immunohistochemistry) PMID:23818578
- Nrg2 (neuregulin 2): (TS21, immunohistochemistry) PMID:17960183; (TS20, immunohistochemistry) PMID:17960183; 1 more
- Btbd8 (BTB domain containing 8): (TS28, RT-PCR) PMID:29262337
- Dag1 (dystroglycan 1): (TS27, immunohistochemistry) PMID:12843252; (TS26, RNA in situ) PMID:12843252

Further genes annotated to more specific terms (225):
Pfkfb4, Egfr, Cxcl12, Ctdp1, Ighmbp2, Gja10, Coro1a, Tgfbr1, Pvalb, Antkmt, Thbs1, Mat2a, Iws1, Id1, Arih2, Dock7, Cd9, Dmp1, Lama4, Erbb3, Atp2a1, Ube3c, Ppp1r12a, Zzef1, Id2,
Cntnap1, Tsg101, Slc16a1, Atp8a1, Morc2a, Snph, Megf9, Hacl1, Fzd4, Mag, Zhx3, Phpt1, Calca, Cxcl14, Dctn2, Rac1, Sdc1, Ndrg1, Casq1, Dbn1, Pak3, Rabl6, Gjc1, Actg1, Ikzf5,
Nudt14, Syne3, Ddit3, Id3, Klf9, Pax3, Micos13, Erbb2, Rgs4, Cd248, Mdk, Pygo2, Lum, Sostdc1, Tnnc2, Chl1, Lamc1, Axl, Adra2a, Vps39, Scn2a, Cox15, Il33, Pak6, Spock1,
Mapkapk2, Fzd2, Ppm1f, Mettl28, Cacnb2, Jun, Lama1, H3f3b, Rgs5, Col6a2, Vti1a, Nfasc, Casp12, Yy1, Notch3, Cfap276, Fig4, Ube2j1, Cdk9, Gnpda2, Med12, Pak1, Hgs, Galnt17, Ypel3,
Inpp5e, Fnta, Emp3, Nin, Fzd8, Acvr1, Plcb3, Scn3a, Acvrl1, Prkcq, Pak2, Eno2, Rhoa, Plin4, Slc39a7, Fscn1, Slc9a6, Ch25h, Psmf1, Sparc, Ryr1, Tpt1, Slc16a3, Adamts15, Sema5a,
Lef1, Ctdspl, Gan, Bdnf, Rdx, Casc3, Foxk2, Cdc42, Vwa1, Gpr20, Cntf, Ntrk2, Lmbr1l, Scn8a, Psen1, Adgrg6, Cntnap2, Mpzl1, Lif, Caskin2, Stam, Mmp17, Adgre5, Sema6c, Fth1,
Nfatc4, Arf6, Fabp3, Gjc3, Scn1a, Rnf10, Grk5, Bacc1, Cyren, Stmn1, Thbs4, Adgrb2, Arf1, Esrra, Cdh11, Akr1b1, Ap4e1, Th, Ranbp2, Fyn, Nxn, Prelp, Eps15, Lpar3, Mpz,
Med12l, Wnt2b, Metrn, Il6ra, Pou3f1, Tmem184b, Wtip, Pak5, Sbf2, Cntn2, Chst3, Gkn1, Cilk1, Adipor2, Tfap2c, Fndc3b, Celsr2, B3galt2, Cdkn1a, Dpm3, Sptbn1, Thbd, Lats2, Grik5, Erf,
S100b, Ptch2, Tcf12, Afap1l2, Pak4, Tfap2a, Prss12, Lrrc8a, Nrg1, Gfap, Kifc2, Fzd1, Ppm1g, Cyth1, Adamts5, Thy1, Mapk8, Id4, L1cam, Mid1ip1, Akt1, Nefl, Slc16a7, Capn7, Inf2

Structure: peripheral nerve
Identifier: EMAPA:32815
Parent terms: is a nerve; part of peripheral nervous system
Child terms with annotated genes: median nerve (1); radial nerve (2); ulnar nerve (2); sciatic nerve (238); tail nerve (3); femoral nerve (4); iris nerve (2); common peroneal nerve (1); tibial nerve (2); lateral femoral cutaneous nerve (1)
